alpha-linolenic acid metabolic process
Homo sapiens, Harmonizome dataset GO Biological Process Annotations 2023

The chemical reactions and pathways involving alpha-linolenic acid, an unsaturated omega-6 fatty acid that has the molecular formula C18H32O2. (Gene Ontology, GO_0036109)

Link: http://amigo.geneontology.org/amigo/term/GO_0036109
Set type: biological process
Association: gene-biological process associations from curated gene annotations
Measurement: association by literature curation

Genes (10):
RAPSN, ELOVL1, ABCD1, FADS1, SCP2, ACOT8, ACAA1, ELOVL3, ELOVL5, ELOVL2
